Transcription factor: Yy1 (YY1 transcription factor)
Species: Mus musculus
Database: TransmiR v3, literature

Repressed microRNAs (8):
- mmu-mir-125a: PMID 26759236
- mmu-mir-130a: BV-2, ChIP, Luciferase reporter assay; PMID 35234205
- mmu-mir-134: PMID 20622856
- mmu-mir-181a: AML12, Luciferase reporter assay; PMID 36413144
- mmu-mir-206: PMID 19721712
- mmu-mir-29b-2: feedback loop; PMID 22438993
- mmu-mir-29c: feedback loop; PMID 22438993
- mmu-mir-99b: PMID 26759236
